GO term: SNAP receptor activity
Species: Candidozyma auris
Database: Gene Ontology annotations
Description: Acting as a marker to identify a membrane and interacting selectively with one or more SNAREs on another membrane to mediate membrane fusion.
Identifier: GO:0005484
Synonyms: SNARE
Parent terms: is a protein-macromolecule adaptor activity; part of fusogenic activity
Aspect: molecular function
Evidence codes: IEA electronic annotation

Genes annotated directly (1):
- B9J08_001634: enables, IEA
